Organism: Homo sapiens
Source: ChEA3 tissue library, all tissues
Content: genes co-expressed with the factor in samples of this tissue

Co-expressed genes (300):
CDX1, PHGR1, GPA33, LGALS4, CDH17, MISP, HSD11B2, KRT20, CDHR5, ENTPD8, PRR15L, NHERF4, CLRN3, AOC1, EPS8L3, CLCA1, MYO1A, AMN, GUCY2C, TSPAN8, MOGAT2, ZG16, FUT3, ISX, BTNL3,
MEP1A, SLC39A5, MUC13, CHP2, EPCAM, TMEM54, GUCA2A, FABP1, FAM3D, CDC42EP5, CDHR2, PPP1R14D, SDCBP2, CES2, USH1C, TMIGD1, IGHA2, DPEP1, DHRS11, DEFA6, SLC26A3, PRSS8, DMBT1, CLDN7, GNA11,
PRAP1, SLC6A19, PLA2G2A, DEFA5, BTNL8, ACSL5, SLC5A1, HHLA2, PTPRH, DGAT1, FCGBP, OLFM4, PLS1, BAIAP2L2, VIL1, ALDOB, GUCA2B, SLC9A3, LYPD8, ACE2, SLC51B, SI, XPNPEP2, C11orf86, ST14,
SLC13A2, TMEM253, MUC3A, CYP4F12, ANPEP, CCL15-CCL14, TFF3, SPINK4, CAPN5, ACE, MYO1D, GBA3, FABP2, APOBEC1, CEACAM5, UGT2B17, TM4SF20, RBP2, MTMR11, REG3A, ENPEP, B3GNT3, NXPE4, MALL, NR1I2,
GPR15LG, CREB3L3, ST6GALNAC1, SLC7A9, ITLN2, HNF4A, ITLN1, HEPH, VILL, CLCA4, CCL25, PRR15, MYH14, ADAMDEC1, SLC10A2, TRIM31, C1orf115, MYO7B, SLC23A1, SELENOP, TJP3, CPO, RETNLB, KHK, SLC15A1,
MUC17, ANO9, PLCB3, PLEKHG6, FAM3B, APOA4, GGT6, MS4A12, NAALADL1, LRRC66, INAVA, REG4, HNF4G, GMDS, B3GALT5, TMEM238L, MTTP, MEP1B, ARHGEF16, CGN, TRIM15, IGHA1, IL22RA1, AKR7A3, CLDN15,
TUBAL3, NBL1, NR1H4, HKDC1, TMEM82, ALPI, AQP8, MAOA, FXYD3, CLDN3, ADGRG7, POF1B, CEACAM1, SULT1A2, C17orf78, ADH1C, SLC5A9, SLC5A12, ADTRP, KLF5, FABP6, UNC5CL, PBLD, TDP2, GCNT3,
CES3, TMEM45B, ESRRA, NXPE1, CA4, NOS2, MGAT4B, CBLC, PIGR, SOWAHA, ATP8B1, IGKV3D-11, UGT2A3, ACADS, SLC26A2, VDR, CA7, CLDN23, AC011513.3, MGAM, MALRD1, VIPR1, SLC44A4, SLC17A4, TM6SF2,
PCK1, SACK1E, IGHV3-74, EPB41L4B, PYY, ERICH4, MYO5B, LRRC19, ELF3, CCDC68, OAT, TPRN, CCL11, CLDN4, NLRP6, PLB1, CCL21, RP11-77K12.7, AGPAT2, HPGD, TST, PCK2, HDHD3, SPINT1, UGT1A10,
GPT, MST1R, MYO15B, SLC3A1, GPX2, ENTPD5, RNF186, LGALS2, FUT6, CNNM4, GPR160, MGAM2, NEURL1B, EPS8L2, URAD, KCNJ13, SLC46A3, BCL2L15, TPSAB1, ELMO3, ITM2C, KCNK5, LGALS3, ETHE1, CASP5,
SECTM1, SUCLG2, CUBN, CALML4, MUC2, ABCG2, ANKRD9, TMPRSS2, TMEM37, MVP, HSD17B11, DUOX2, GSDMB, CYP2J2, STAP2, JCHAIN, NOX1, LAD1, NAT2, REG1B, TRPM4, ATOH1, SLC67A1, CANT1, BICDL2,
SOWAHB, CYP2C18, IGKV2D-28, MS4A10, SMPDL3A, TMEM176A, SMPD3, CDHR1, TINAG, TMC4, CRYL1, ATP10B, CXCL14, MICALL2, KIAA2013, IGHV3-7, IGHGP, CORO2A, LSR, ERBB3, PKP3, SEMA4G, C9orf152, CYP4F2, IL17RE

Transcription factor: CDX2 (caudal type homeobox 2)
